GO term: 1-phosphatidyl-1D-myo-inositol 4,5-bisphosphate biosynthetic process
Species: Canis lupus familiaris
Database: Gene Ontology annotations
Description: The chemical reactions and pathways resulting in the formation of 1-phosphatidyl-1D-myo-inositol 4,5-bisphosphate.
Identifier: GO:1902635
Synonyms: 1-phosphatidyl-1D-myo-inositol 4,5-bisphosphate anabolism; 1-phosphatidyl-1D-myo-inositol 4,5-bisphosphate biosynthesis; 1-phosphatidyl-1D-myo-inositol 4,5-bisphosphate formation; 1-phosphatidyl-1D-myo-inositol 4,5-bisphosphate synthesis; phosphatidylinositol-4,5-bisphosphate biosynthesis; PtdIns(4,5)P(2) biosynthesis
Parent terms: is a phosphatidylinositol phosphate biosynthetic process; is a 1-phosphatidyl-1D-myo-inositol 4,5-bisphosphate metabolic process
Aspect: biological process
Evidence codes: IEA electronic annotation

Genes annotated directly (3):
- PIP4K2B (phosphatidylinositol-5-phosphate 4-kinase type 2 beta): involved in, IEA
- PITPNC1 (phosphatidylinositol transfer protein cytoplasmic 1): involved in, IEA
- PIP4K2A (phosphatidylinositol-5-phosphate 4-kinase type 2 alpha): involved in, IEA
